Fibromatosis, Gingival
Homo sapiens, DisGeNET, all sources

UMLS: C0016049
Class: Anatomical Abnormality

Score 0.1 to 0.3 (14):
- SOS1 (SOS Ras/Rac guanine nucleotide exchange factor 1)
- ATP6V1B2 (ATPase H+ transporting V1 subunit B2)
- DHCR24 (24-dehydrocholesterol reductase)
- IFNG (interferon gamma)
- KCNH1 (potassium voltage-gated channel subfamily H member 1)
- NOTCH3 (notch receptor 3)
- PDGFRB (platelet derived growth factor receptor beta)
- REST (RE1 silencing transcription factor)
- TSC1 (TSC complex subunit 1)
- TSC2 (TSC complex subunit 2)
- ABCA5 (ATP binding cassette subfamily A member 5)
- FAM20C (FAM20C golgi associated secretory pathway kinase)
- ELMO2 (engulfment and cell motility 2)
- ANTXR2 (ANTXR cell adhesion molecule 2)

Score below 0.1, mostly text-mined (6):
FAM20A, SERPINH1, GH1, GHRH, KCNQ1, MAP2K6
